# r2 part of basolateral reticular formation

Organism: Mus musculus (genes given as human orthologs)
Source: Harmonizome dataset Allen Brain Atlas Adult Mouse Brain Tissue Gene Expression Profiles
Set type: tissue
Association: gene-tissue associations by differential expression of gene across tissues
Measurement: gene expression by in situ hybridization

High expression (118):
PGM3 MNX1 CLEC12B TFF3 DBH MRM3 SLC6A2 PHIP ARMCX6 HEXD KRT16 ZNHIT1 OVGP1 RETSAT DCAF12 MAOA EIF1AX TCAIM GBP2 SC5D KIF12 AP1G2 SNRPB2 SCGB3A1 HDDC2
STAT2 DCTN3 RPA2 DTX3L ARHGAP15 IDI1 PLAU KCTD21 SKAP2 VEGFD PDE12 RRAGA TTC9C CRPPA DACH2 SPX TTC23L MCAM TEX35 PIF1 ATP8B1 EEF1A1 ORAI1 BATF ESD
AGPAT3 APOA2 PPP2R2D OSGIN2 RANBP1 SEC23A UBE2V2 ZCRB1 RAB33B NINJ1 TRIM7 DENR ZMAT2 SYCP2 CREBL2 GGA3 LGR4 APMAP BOD1 ZNF420 TMED10 NIPBL AKTIP ZC2HC1A CACYBP
TAB3 TECR BCL2L13 FNDC8 SVOPL ACHE RPL28 LARP4 SPATA33 TANGO6 COPRS EEF1E1 PRKAR2A RNF220 STX17 HAO1 REG3A SRP54 STK32A VPS33B CRIP3 TONSL MRPL18 EIF4E2 IARS2
SAE1 RAC3 EEF1AKMT2 NIF3L1 TMEM41B DOCK11 DIS3L DHX36 NSG1 USP9X CCDC51 EIF3K MRPS33 TMEM165 TNKS SMARCA5 PYROXD1 TRIM24

Low expression (182):
SPAM1, OR1I1, MMP21, OIP5, GSC2, AIF1, NRROS, EGLN3, TERB1, TICAM1, CPLANE2, OSMR, HSCB, POU4F3, JAM2, FAM217B, POF1B, EPHX3, OR7C1, SUSD5, SLC12A4, TRAT1, RBM44, ADAM20, KNL1,
KRT15, A1CF, HIC1, OTUD6A, AKR1C4, LEP, UBE2W, ALPI, KRT1, KRTCAP3, SLC66A1, PTPN7, UNC93A, TXNDC2, ZNF267, ZC3H6, PPM1D, C3AR1, PIGW, EGFL6, SLC10A1, MTARC2, CCR8, PCDHGA7, SLC6A6,
SLC26A3, MEI1, H2AC15, MAP7D3, CDC25C, ANKUB1, ST14, VAX1, RTN4RL1, PCDHGB6, FREM1, DYTN, OR10A2, CRY1, TMEM114, PTBP3, VPS51, PCDHA7, DPPA2, SPNS3, ARL13A, BOLL, TBC1D21, CYP17A1, IZUMO1R,
MFSD2B, ITGA1, PRELID2, ASB2, FOXG1, CYP3A7, GDF2, NXPH2, SAA2-SAA4, TDO2, ARID5A, OR51D1, RPL27, ADAM29, TAF12, ZP2, PBX1, UNC5C, COMMD1, HIPK4, FOXL1, ANG, DHTKD1, TAS2R13, MTX1,
SECTM1, CPA3, OR4K2, ZNF473, SEC63, POLQ, CLDN19, LIF, SLC17A4, AQP2, BSX, KCNG3, PATE2, LHX2, FAM110D, CATSPERD, CCL25, SVBP, HES1, ZNF616, PRG2, PLXNC1, CYSLTR2, CTNND1, EPOR,
KLHL3, SHISA2, CECR2, STARD8, FAT4, RORB, DENND10, TBX10, SUSD6, FCGBP, FRMD6, ALG3, XRCC2, TCEAL7, PDCD1LG2, CNFN, RETN, IRF5, GPR20, TM9SF1, SLC9B1, BAHCC1, TOM1L1, NLRP12, PRR15L,
MFGE8, OR6A2, GNG10, CHRNA10, ACOT1, ABCB7, PCDHGA1, SLC12A1, HES5, EN2, TNS3, UNK, WIPF1, HK3, CEP112, RYR1, FMO5, MAN1C1, ADAMTSL1, SLC6A18, POU4F2, DUSP6, ITLN1, TTPA, TFAP2E,
EPCIP, MS4A3, RAB8B, NSMCE4A, LRR1, GPR33, TYRP1
